Organism: Gallus gallus
Source: Gene Ontology annotations
Aspect: biological process
Evidence codes: IBA biological aspect of ancestor; IEA electronic annotation; IMP mutant phenotype; ISS sequence or structural similarity

Genes annotated directly (2):
- GRIN2B (glutamate ionotropic receptor NMDA type subunit 2B): involved in, ISS
- MMP2 (matrix metallopeptidase 2): involved in, IMP (occurs in mesenchymal stem cell) PMID:17604018

Genes annotated directly: involved in, IBA (19):
PAK6, TAOK1, GRAPL, PAK2, TAOK3, STK4, PAK4, NRK, PAK3, PAK1, VEGFRKDRL, GRAP2, SLA2, STK40, CSF1R, TNIK, KDR, GRB2, MAP4K4

Genes annotated directly: involved in, IEA (10):
- ATP6AP2 (ATPase H+ transporting accessory protein 2)
- MYOC (myocilin)
- NPFFR2 (neuropeptide FF receptor 2)
- PHLPP1 (PH domain and leucine rich repeat protein phosphatase 1)
- SHOC2 (SHOC2, leucine rich repeat scaffold protein)
- TAB1 (TGF-beta activated kinase 1 (MAP3K7) binding protein 1)
- TAB2 (TGF-beta activated kinase 1/MAP3K7 binding protein 2)
- TAB3 (TGF-beta activated kinase 1/MAP3K7 binding protein 3)
- TRAF2 (TNF receptor associated factor 2)
- VRK2 (VRK serine/threonine kinase 2)

Further genes annotated to more specific terms (282):
A0A8V1AGZ7, RELL2, HAND2, ITCH, FGF3, FGF6, FGF8, HIPK2, EGFR, MYDGF, FGF1, NBR1, SPRY4, TLR3, ITGB1BP1, SPRY3, EDN3, TNIP1, YWHAZ, A0A8V0ZCF9, FGF4, FLT4, WWC1, TREM2, FN1,
KIT, SH3RF3, BIRC8, FAM83D, MISO1, NCOR1, ZNF622, RASSF2, ADRA1B, TRAF4, RAPGEF2, SH2B3, FGF2, C1orf106, FGFR2, GPNMB, APP, A0A8V0XN35, GCG, PEBP1, STK25, FGF20, PKHD1, QARS, RNF13,
FFAR4, EZR, MFHAS1, EPGN, FGB, PTPRC, PDGFC, FKTN, JCAD, ERBB4, ERN2, FGG, FGF22, PLCB1, NOTCH1, FZD7, A0A8V0Z822, P2RY6, DRD4, NPSR1, NTRK1, SLC9A3R1, GAREM1, RAF1, BMP2,
OSGIN1, NGF, TNFAIP8L3, FSHR, DUSP3, RAMP3, RAP2A, EPHA2, A0A8V1AA19, LAMTOR1, NDRG4, EPHA4, TNFRSF19, PDGFD, DUSP15, A0A8V0Y811, FGFR3, CRKL, DUSP5, WNT7B, PPEF2, SLCO3A1, LOC423731, PTPN1, BRAF,
TRPV4, A0A8V0Z6Z5, FGF23, PECAM1, IL1RAP, DFNA5, AXIN1, PDGFRB, GADD45G, GPER1, DUSP1, CYLD, WDR62, CD44, CD81, TNFRSF11A, DUSP10, FGFR1, PDCD10, MAP3K5, IGF2, ADRA2B, RASGRP1, HGF, FGF9,
IGF1, MC5R, PTPRJ, CALCR, NOTCH2, ERBB3, DUSP13, HDAC3, NTRK2, CAV2, SMPD1, PHB2, FZD10, LOC100857573, TNFSF11, SH3RF2, SH3RF1, CYR61, ADRA2A, EGF, MAP3K7, RELL1, PTK2B, PDCD4, DUSP4,
EIF2AK2, THPO, ERN1, PDE8A, DACT1, FZD4, FGF19, FGF16, ADIPOQ, DHX33, EPHB2, NRG1, MAP2K2, FGFR4, ZDHHC17, FOXM1, DUSP29, A0A8V0XIK0, PP2D1, BMP4, EDAR, PLA2G5, NKD1, AAED1, TENM1,
ERBB2, AKAP13, MAP2K1, MAPK8IP1, RYK, SBNO1, SHC1, LOC100859819, EPHA7, SEMA6A, GHRL, CD36, MDFIC, IGF1R, SPRY1, ARHGAP8, TEK, ALKAL2, COPS5, CHRNA7, TRAF6, FLCN, GPR37, MAP3K12, ACKR3,
ADCYAP1, TGFB2, ROS1, EPHA8, CAV3, UCHL1, PRKCZ, DSTYK, A0A8V0YDX3, NPS, DNAJC27, SRC, KLHL31, LOC107055388, PSMD10, SPRED1, TPD52L1, TRIB1, EPHB1, EDA2R, LRRK2, CDK12, FERMT2, HRAS, GRM1,
FOXO1, DUSP27, KLHDC10, PTPN22, GPR55, CD74, DUSP26, DUSP16, A0A8V0XH48, MAP3K4, PTPN6, ERP29, CARD9, STK39, CARTPT, SEMA7A, BCAR3, MDFIC2, INSR, DAG1, FLT1, TLR4, ROBO1, MIF, MBIP,
ARL6IP5, TRAF7, ZC3H12A, MOS, APIP, PTPN11, GRM4, TIRAP, A0A8V0YYM3, AVPR1B, LOC107051449, LAPTM5, STYX, SPRY2, PTPN2, SERPINF2, PDE8B, FAS, LOC107049953, PIK3R2, DAB2IP, DUSP22, RET, FGF10, LOC107050692,
GPR37L1, PTPRR, GDF6, DUSP8, AIDA, SYK, DLG1

GO term: regulation of MAPK cascade
Any process that modulates the frequency, rate or extent of signal transduction mediated by the MAP kinase (MAPK) cascade.
Identifier: GO:0043408
Synonyms: regulation of MAP kinase cascade; regulation of MAP kinase kinase kinase cascade; regulation of MAPKKK cascade; regulation of mitogen activated protein kinase cascade; regulation of mitogen activated protein kinase kinase kinase cascade; regulation of mitogen-activated protein kinase cascade
Parent terms: is a regulation of intracellular signal transduction
Regulates: regulates MAPK cascade
Child terms with annotated genes: regulation of stress-activated MAPK cascade (18); negative regulation of MAPK cascade (67); positive regulation of MAPK cascade (205); regulation of JNK cascade (66); regulation of ERK1 and ERK2 cascade (129); regulation of ERK5 cascade (2); regulation of p38MAPK cascade (19)
